Koelliker-Fuse nucleus
Mus musculus (genes given as human orthologs), Harmonizome dataset Allen Brain Atlas Adult Mouse Brain Tissue Gene Expression Profiles

Set type: tissue
Association: gene-tissue associations by differential expression of gene across tissues
Measurement: gene expression by in situ hybridization

High expression (643):
ADORA3, GJA5, IRX3, ERH, HIGD1A, RHOBTB1, PLPP4, CCT8L2, HTRA4, APOH, JMJD6, NAE1, GPR68, ANKRD16, UBD, FPGS, SUPT4H1, ZNF212, NHLRC3, ZMAT1, ZCCHC4, MMS22L, PCGF3, TSPO2, AP5Z1,
LRIF1, IFTAP, GJD3, OAS2, DRD5, ADNP, WDR11, TMX4, TBC1D15, UPK1A, NSUN4, ZMYM1, FKBP10, RPS2, CFAP410, PXK, RBM14, HP1BP3, OR2AG1, PARP12, PTH, PPP2R5B, METTL16, RC3H1, CCSER2,
FARSA, MAGEA10, FKBP8, RHPN2, PHTF1, PFDN4, PTPN21, PCDHGB5, SPDEF, GLP2R, RBM12, APOOL, ACKR3, RBM8A, CALCB, IL10RA, SEPTIN14, THOC1, BLNK, ATP9A, BEGAIN, LYPD5, ZBTB12, RSBN1, ITIH4,
TOP2B, ARFGEF2, PEX12, MCOLN3, MIPOL1, CAVIN3, BMPR1A, DNTTIP1, ICMT, NFAT5, INKA1, ARK2N, MYF6, XAF1, CD207, C5orf46, GPAA1, SLC35E1, SCAMP5, WDR54, ZNF569, SF3B4, TM9SF2, ENAM, KBTBD12,
HDAC2, RSAD1, RANBP6, UNKL, DUSP12, UGT1A4, KRT39, GPANK1, EDNRA, TKFC, FBXL2, GJB5, FBXW5, KCTD11, OR51I1, TEAD2, DNAJC18, PTHLH, BEST1, FTO, MTA3, TIGD5, ZC3H12C, ZNF335, PWWP3B,
RAB3GAP1, SCRG1, CENATAC, CYTH4, G3BP2, MGAT4C, ZBTB44, ANKRD26, L3MBTL4, DENND1B, NOG, PCYT2, TARDBP, RNF216, CNTNAP1, LRP5, TSC1, CFL1, RARS2, SRPRA, FOXR2, NUDT2, SPATA46, ZC4H2, LRIG2,
C5AR2, MARVELD3, PNN, PHF12, FBXO36, FNBP4, SAMD4A, PTPMT1, VEGFA, NIPAL1, HMGXB4, SOCS4, NSUN3, OPTC, UBXN2A, DDX42, PUF60, ECM1, LYZL1, NR6A1, UTP11, ADAMTS2, TRADD, CTR9, TMEM52,
RAB10, FLYWCH1, CLEC4M, FANCC, SPR, TERF2IP, ACAT1, MAP7D3, LY6G5C, S100A3, MYH7, ABHD16B, ZMIZ1, MAGEE2, PNCK, PLA2G2D, IL18R1, IFT88, ARL9, SERPINB13, OSER1, ITIH5, DNAJC8, DDX6, PEX2,
TMEM202, PALM3, LDLRAD3, ARID4A, MTSS2, C6orf120, TUBB3, EIF2AK2, SRGAP1, OTUD6B, FAM120A, GCM1, DRC4, CCDC6, PRR23A, AIRIM, CCDC63, TAF3, TGFBRAP1, FABP2, RAD9B, WDR38, KCNK15, DCAF15, E2F3,
TMEM151B, S100A1, EIF3E, GGH, GPN1, SQLE, ZNF274, PLA2G1B, ZNF627, FITM2, NSMCE2, OSCP1, ZNF454, CENPC, WNT7A, CCDC18, NOP53, TTK, SDC3, DRAXIN, PRMT6, DPEP3, IHH, POF1B, TSEN2,
TRMT44, AMN1, KRT79, ROBO3, KLHL1, ZMYM6, FOXP3, ATXN2, APOE, FKBP7, MYADML2, CDC25A, ASTL, RNF25, MSANTD1, LILRA5, HOXA3, GNPDA1, MMP28, B4GALT2, TCF7L1, ISYNA1, MYO1E, RAD54B, ANKAR,
CTNNAL1, PTPRE, RPS20, RHBDL2, CCDC120, EPHB1, KRT75, ZSWIM8, TMEM59L, SUGT1, TMEM222, RNF212, UBR7, ICAM2, KRT5, ST8SIA6, TMEM267, PRPS2, MED22, NHLRC2, GPR39, EEF1AKMT1, GSC, TLX3, PIK3R2,
TLE5, UFM1, LRRC1, TNFRSF13B, MGAT3, TPST1, ARHGDIB, CRYZL1, RPL7, DNAJC12, MYDGF, FLI1, PSME1, UGT2A3, RPS4Y1, SARNP, TMX3, MRPS6, ZNF483, VTN, SLC19A2, ACP7, NECTIN4, SPPL3, PCDHB15,
SPIDR, PCDHB3, KRTAP13-2, RPS6, FRAT2, PAQR5, NEK4, TRPM8, MEX3C, SVEP1, GHRL, CDH18, CCNA2, CWF19L2, ARPC5L, PRR5L, TOGARAM1, NKAIN1, MOB1B, AP1M1, TREML1, SLC35D3, KIFC1, ZNF688, TMPRSS11E,
ATP12A, VAT1, FIRRM, KMO, RGS17, DIPK2A, ETFBKMT, GPX5, TBX4, SPATS1, PEAR1, SLC38A11, FMO2, SPATS2L, CEP295NL, TRIM14, NUP210L, IL25, TSPYL4, CD300A, KCNK5, EXPH5, RWDD2A, GTF2A1L, ZNF266,
TRIM60, UGT2A1, RNASEH2B, TMX1, ZNF496, GRK6, VWA2, TTC21B, CCDC171, KIF2A, PBX3, EID1, RHBDD3, PGM3, PXN, ARIH2, CREB1, SYT5, NCAPH2, JMY, C2CD3, ORAI3, ATP1B2, CST8, SLC22A16,
TMEM91, OR52B2, SLC26A3, SPIRE2, ACACA, MRGPRE, ABRAXAS1, GIGYF2, MNAT1, FAIM, ACHE, MEIS3, GLS, GRIN1, PCDHGC4, SET, CDT1, BPIFB2, PHPT1, ELL, ZNF639, TAF9B, DDA1, IL17D, FAF1,
GLYAT, TMEM71, TNFRSF13C, RASGRF1, FGR, REV1, PTOV1, CERS5, AP5S1, TMEM174, ARFIP1, ARFGEF1, TOP1MT, WDFY2, FAM32A, DHX57, RAB38, MFNG, CCR2, POLR3GL, BRMS1, THRAP3, CITED1, BCL7B, ACOT2,
KPTN, CPXM2, UPK2, POU4F2, DYDC1, LRRC61, GRINA, UBAP1, NCBP3, BTBD6, CPM, RAB9B, RPS19, CFAP184, MRPL44, SRSF7, TDP2, DESI1, DNAI1, TRNAU1AP, DTNB, RBM39, FHIP2A, PCED1A, BANF1,
TEX13A, ANKRD12, DUSP26, PKP3, RUNDC3B, LALBA, CA7, CSAD, PFKFB2, BCLAF1, C19orf67, TFAP2B, C6orf136, NCAM1, TAF1C, RILP, CDK14, SLC6A17, MS4A3, TJP2, CLDND2, MROH9, KIDINS220, LYG1, HBP1,
NEUROG2, NEURL3, DCLRE1A, B4GALT4, RERE, TXK, UEVLD, DNM2, SETD1A, ZNF202, PCDHGA8, TADA1, ADAM30, ABCA12, NFE2L3, PRKAA2, PEA15, SPEM1, PAQR6, CBLC, ABCC10, ZNF583, CPLANE2, DMRTC2, LEMD2,
PLIN3, UFD1, HNRNPM, HBEGF, RMP64, POU2F2, IRAK3, HSD17B12, ARHGAP1, NAA10, OTOP3, MRAP2, WDR27, RALGDS, NFATC3, ARMCX3, ISL2, MADD, URGCP, LGALS4, STC2, C1orf162, TUBGCP4, PROX2, FAM107A,
ING4, LAPTM5, SNAPC4, TRABD, GRXCR1, TFF1, ITFG1, C5, CDK1, ZBTB39, TMC2, NUP85, ZKSCAN1, SIRAL2, AGBL4, SCAMP1, MAPT, SAT1, NARF, RGCC, RINT1, SLC39A7, PRMT9, MOCOS, TMEM82,
CHMP6, UNC45B, PLEKHG6, RBMS3, LRIG3, PABIR1, SSRP1, OR1M1, CCPG1, TMBIM4, PLAG1, FCHSD1, FHIT, PCOLCE2, LRP2BP, GUCY2F, HM13, CIMIP4, RPGRIP1L, OOSP2, WAC, RRM2B, SHARPIN, TMEM87B, SMC2,
CYP20A1, SLC12A1, WDR59, RIPOR3, GNG13, CALB2, ANKRD9, GATA4, CARD11, APEH, OR51B6, TATDN2, ATXN7, CEP250, KIF27, PAM, SLCO4C1, TRMT10B, HUS1, PABPN1, TPRG1L, KANSL3, RING1, ABHD8, STK25,
ERMARD, STOX2, RBL2, BAZ2B, SLC35E3, EMILIN1, FAM227A, CCDC102A, AAMDC, SPATA22, DBNDD2, CCDC159, ANGPTL3, CFAP20, SNRNP25, SAP130, PDE12, SPMIP8

Low expression (470):
HSF2 HSD17B14 PCDH9 SCN7A CCDC180 CEACAM19 WDR74 WBP2NL GRHL2 PILRB PRRX1 MAPK1IP1L MARCO ABCB4 HNF4G SCARF2 F13A1 NEK5 PIK3CG ALKBH3 LYPD4 TRIM27 KRTCAP2 CLEC4G RNF186
TEX46 BBOX1 ISLR2 SLC25A32 UGT3A1 GUCY2C TMEM38B LTF ETFDH RIPK3 GABRA2 NEK8 BCAT2 TXN2 FARS2 SPEF1 GPR179 CHSY1 PTGS2 SLC35B3 AP1G1 RRAS2 BEND3 RBM45 CFAP251
STX12 TEX36 COQ8B ABHD17C ZNF790 CUL5 THAP2 TTLL10 RPL30 PRPH2 SPCS2 KRT81 EFCAB7 EEF1B2 FST SPATA31G1 SLC26A2 MUSK CCNB2 DSP QPRT CCNJ TMEM161B RAVER1 RFX3
PPP1R9A KCNH6 GUCY1B1 DDN DPYD GLT6D1 WDR86 TMEM121 OSGIN2 CEP70 TMEM38A AZIN1 UTP18 RAB11FIP3 APCS CLCC1 ATP6V1E1 BACH2 RNF135 CLDN23 GRK4 CYSLTR1 GP6 SLC22A23 ZW10
SOCS6 CTBP1 EXOC7 REC114 SLC4A1 CLRN3 HS2ST1 ADH7 RPP21 FAM81B KIF18A PJA2 LAT2 ZC2HC1B PREP ZNF395 ALDH1B1 RNF224 TRARG1 TESK1 IL12RB1 FSCN1 LDB1 XKR5 CFAP298
ARID5A BMP3 PELI1 COPS7A TFRC ITGA1 MCM2 FLRT1 KIF23 TRIM38 FANCB CTLA4 ODAM RAMP1 TRAM2 CD300LG EFCC1 PELI2 TNR CCDC182 TRAK2 DPY19L2 ZNF560 COLEC10 CYP7B1
CLINT1 RPL27A CHODL HERC6 AREL1 NKAIN2 L3HYPDH SMG8 C10orf62 ALKBH8 TAPBPL NEU1 SPATA7 NT5DC1 LSM1 SETBP1 MICU2 GEMIN5 KRT28 CCL13 APEX2 MORN1 RSPH3 KIF21B POLD2
CTSS SEC16A TMEM54 SLC37A2 TMEM62 CDK5RAP1 CXCL6 SNTB2 MDP1 DCX GSTM1 CMKLR2 NDUFA7 RAB29 TTC38 BTK ARMCX5 FOXG1 AARSD1 PITX3 GPRASP1 ACTL6A GPC3 POU5F1 SULF1
TRMT1L CPNE8 SLC38A7 EMILIN3 FASTKD5 TFAP2D SLC16A3 TGM6 CXCL16 MYO3B PRELID2 DCP1B PIGF HEBP2 MRPL50 MZF1 PHOX2A PPP1R2 ARPC3 LYPLAL1 CCT6B DRC9 CXCL2 CEP41 LSM10
NDUFS3 CPT1A EPHA6 PHETA2 MRPS23 MKRN1 RALA MRPL4 MAEL ST3GAL1 CASP8AP2 CDC25B OR6F1 SPACA1 LRRC57 SHMT1 CCDC106 RPS6KA2 LCN12 UQCRC1 HYCC1 HOXB13 ARL15 SPRY4 SETDB2
NEXN EXOSC2 FOSL1 MAPK1 ARL6IP5 ZC3H10 MTCH1 ARL5B TTC16 NDUFB10 CEP89 HTT NCOA2 C6orf141 XYLT2 ABHD2 UNG RIMOC1 CHEK2 COL2A1 ZDHHC4 AUNIP RD3 ADAMTS17 PHF6
MCM8 PCK2 DUSP2 CPN1 DNAL1 MIOX MATN3 OR1N2 CADM2 CCDC78 COMMD3-BMI1 FAM53A SNRPA1 CAPG CDO1 PIKFYVE C10orf71 EXOC3L1 TFAM LRP3 VNN1 PTPN1 CPSF4L TMC7 MSX2
CDCA7 CRBN PSME3IP1 PIGV TOE1 HK3 PIK3R4 ZNF628 LENG1 TMEM237 TIMM13 TP53BP2 PPIP5K2 LYPD6 KGD4 OLA1 ADAM17 EIF2S1 VRTN TXNDC9 KRT4 CSNK1E MOS ACAP2 UBE2K
GDA TERB2 GALC LRP2 PLK3 CRYBG2 ZNF623 RPAP3 SLCO6A1 POLR3C HAUS2 CYTH2 IL21R CETN3 SECTM1 KCNK7 IGF1 STARD6 CD5L BTAF1 SALL3 EPPK1 CEP57 TIMM22 PMEPA1
DNAH2 TTC24 RCOR2 TMEM234 EMP3 FERMT2 TMCO5A CHST4 ADAMTS6 NXN DNAJA4 PRSS27 C11orf65 BUB3 ZBTB2 UBA1 ATP8B2 KPNB1 MYLK4 STX17 STK38 KLHL34 BRIP1 UTF1 TMCO1
LANCL2 CIMAP1D LRRC30 ROS1 PODNL1 PRPF18 LRRC7 ATG7 LIMK1 PHF8 OR56A3 C14orf39 PLEKHM3 URB1 CCDC185 PLA2G4A LSP1 ZNF446 AVL9 PSMC2 PIK3C2A GOLGB1 ABHD14A GPR4 CFAP74
OR2T6 ZWINT CXCR4 SEBOX SMCO1 ASIC4 OR10V1 PPP1CA PTRH2 ACOT4 CNTNAP3 FJX1 GPAT3 PLEKHM1 EHMT1 MIB1 NFE2L1 CFAP58 H1-3 MTMR10 FOXD2 RGS1 DTL IGFBPL1 LILRB3
AJUBA GLMP RFX2 VIPR1 CLK2 SLCO1B3 PPIH DUSP14 C12orf60 ZFAND3 PARP9 RTL3 EXOC5 NEURL4 TMT1A SNX7 CABP2 CCND1 TTC14 ABCA4 UPK3BL1 NANOS2 KDF1 CACNG1 NAB2
RIOK1 SH3RF1 OR4C45 TRIAP1 ESF1 SFMBT1 LMOD3 ASF1A STAU2 CPA5 COPZ1 EXOC3 KCNH3 PSKH1 USP49 VHL SKAP1 GPX2 MYH14 VPS54
